Disease: autosomal recessive isolated ectopia lentis 2
Species: Rattus norvegicus
Database: Rat Genome Database disease ontology annotations
Description: An isolated ectopia lentis that has material basis in homozygous or compound heterozygous mutation in the ADAMTSL4 gene on chromosome 1q21.
Identifier: DOID:0111149
Synonyms: ECTOL2; Isolated Ectopia Lentis, Autosomal Recessive
Parent terms: is a autosomal recessive disease; is a isolated ectopia lentis
Evidence codes: ISO sequence orthology; ISS sequence or structural similarity

Genes annotated directly (1):
- Adamtsl4 (ADAMTS-like 4): ISO from OMIM; ISO from ClinVar PMID:20564469; ISS from MouseDO
